phosphatidylinositol-3,5-bisphosphate binding (GO:0080025)
Mus musculus, miEAA, GO Annotations indirect mature

microRNAs (51):
- mmu-miR-17-5p
- mmu-miR-16-5p
- mmu-miR-880-3p
- mmu-miR-1903
- mmu-miR-694
- mmu-miR-1906
- mmu-miR-9-5p
- mmu-miR-149-5p
- mmu-miR-362-5p
- mmu-miR-509-5p
- mmu-miR-376c-3p
- mmu-miR-195a-5p
- mmu-let-7b-5p
- mmu-miR-3064-5p
- mmu-miR-1188-5p
- mmu-miR-3473c
- mmu-miR-204-5p
- mmu-miR-223-3p
- mmu-miR-466k
- mmu-miR-541-5p
- mmu-miR-1928
- mmu-miR-7b-5p
- mmu-miR-466i-5p
- mmu-miR-466d-5p
- mmu-miR-3102-5p
- mmu-miR-3065-5p
- mmu-miR-26a-5p
- mmu-miR-693-5p
- mmu-miR-136-5p
- mmu-miR-425-5p
- mmu-miR-24-3p
- mmu-miR-1907
- mmu-miR-211-5p
- mmu-miR-466l-5p
- mmu-miR-7a-5p
- mmu-miR-343
- mmu-miR-742-3p
- mmu-miR-3064-3p
- mmu-miR-203-3p
- mmu-miR-296-3p
- mmu-miR-497a-5p
- mmu-miR-15a-5p
- mmu-miR-322-5p
- mmu-miR-1931
- mmu-miR-15b-5p
- mmu-miR-503-5p
- mmu-miR-221-3p
- mmu-miR-340-5p
- mmu-miR-222-3p
- mmu-miR-3085-3p
- mmu-miR-30e-5p
